# C6orf3

Organism: Homo sapiens
Source: miEAA, NPInter precursor

microRNAs (4):
- hsa-mir-216b
- hsa-mir-150
- hsa-mir-194-2
- hsa-mir-181d
